Organism: Gallus gallus
Source: Gene Ontology annotations
Aspect: biological process
Evidence codes: IBA biological aspect of ancestor; IEA electronic annotation; ISS sequence or structural similarity

Genes annotated directly (1):
- CHRM2 (cholinergic receptor muscarinic 2): involved in, ISS; IBA; IEA

Genes annotated directly: involved in, IBA (6):
LOC428525 HRH4 CHRM4 CHRM5 LOC427545 HRH3

GO term: adenylate cyclase-inhibiting G protein-coupled acetylcholine receptor signaling pathway
An adenylate cyclase-inhibiting G protein-coupled receptor signaling pathway initiated by acetylcholine binding to its receptor, and ending with the regulation of a downstream cellular process.
Identifier: GO:0007197
Synonyms: muscarinic acetylcholine receptor, adenylate cyclase inhibiting pathway; muscarinic acetylcholine receptor, adenylyl cyclase inhibiting pathway
Parent terms: is a adenylate cyclase-inhibiting G protein-coupled receptor signaling pathway; is a G protein-coupled acetylcholine receptor signaling pathway
